# hsa-miR-103a-1-5p

Organism: Homo sapiens
Source: DIANA-TarBase v9

Targets supported by HITS-CLIP (477):
ABCC1, ABCG2, ACADVL, ACBD7, ACVR2B, ADAM9, ADAP1, ADIPOR2, AK3, AK5, AKAP13, ALAD, AMD1, AMER3, ANK2, AP3M1, APBA2, APIP, ARHGAP21, ARHGAP29, ARHGAP35, ARHGAP5, ARID2, ARID4B, ARNT2,
ARSB, ASH1L, ASNS, ATP8A2, ATRX, AUTS2, B3GNT7, BAZ2B, BCL11B, BCL6, BICD1, BIN1, BIRC2, BRD4, BRPF3, BSN, BTD, BTF3, BUD31, BZW2, C8orf34, CAB39, CACNA2D1, CALM1, CALR,
CANX, CAP1, CASK, CCAR1, CCAR2, CCDC6, CDH2, CDK13, CDK19, CDK8, CDKL5, CEBPB, CEL, CENPF, CHD6, CHD8, CHL1, CHM, CHURC1-FNTB, CLASP1, CLASP2, CLIP2, CLYBL, CNN3, CNOT6L,
CNTN1, COLGALT2, COPB1, COPB2, COX19, CPLX1, CPNE3, CRBN, CSRNP2, CSTPP1, CTNNA2, CUL4B, CYP46A1, DAB2IP, DAG1, DDX17, DDX24, DDX49, DGKG, DIAPH1, DKK3, DLGAP2, DNAAF9, DNAJB1, DNAJC12,
DNAJC13, DNM3, DOCK4, DOCK7, DPM1, DST, DYNC1H1, DYNC1I2, DYRK1A, EDF1, EEA1, EFCAB14, EFNB2, EHD2, EHHADH, EID1, EIF2AK4, EIF4G3, ELAVL1, EMC2, ENSG00000250349, ENSG00000255330, ENSG00000258064, ENSG00000261915, ENSG00000267261,
ENSG00000282034, ENSG00000282218, ENSG00000284461, ENSG00000285245, EPB41L1, EPB41L2, EPB41L4A, EPC1, EPHA4, ERH, ESCO1, ESYT2, ETF1, EXOC4, EXOC6B, EXOSC10, FAABTP, FADS3, FARP2, FGL2, FMNL1, FNTB, FOXG1, FOXK1, FOXN3,
FTO, G6PD, GABRB3, GDPD1, GEMIN5, GFPT1, GHITM, GIGYF2, GLG1, GLRB, GLRX3, GLS2, GPATCH8, GPR37L1, GPS1, GRIA2, GRIA3, GSN, H3C10, HDAC1, HDLBP, HEATR1, HECTD4, HERC1, HIF1A,
HIVEP2, HIVEP3, HMGA1, HS3ST5, HSDL1, HSP90B1, HSPA4, HSPA9, HUWE1, IARS2, IBTK, ID2, IFT140, IL6ST, IPO13, IQSEC1, IRAG1, ITGAV, JKAMP, KAT2A, KAT6B, KCNA1, KCNC2, KCNMA1, KCTD7,
KIAA0232, KIAA1191, KIAA1217, KIF3B, KIF5A, KLHL24, KLHL9, LAMA3, LAMTOR3, LAPTM4A, LASP1, LBR, LGR4, LIN7A, LLGL1, LMBR1L, LONRF1, LRBA, LRCH1, LRP6, LRPPRC, LRRC47, LRRFIP2, LTV1, LYPLA2,
LYSET, M6PR, MACF1, MADD, MAGED2, MAN2A2, MAP2K1, MAP2K4, MAP4, MAP4K4, MAP7, MAP7D2, MAPK8IP3, MAPRE2, MARCKS, MAT2A, MAT2B, MBTPS1, MCU, MED12L, MED13, MESD, MICALL1, MLLT10, MRPL2,
MRPS9, MSH6, MTCL3, MTNAP1, MTOR, MTR, MTREX, MYCBP2, MYH9, MYL12B, MYO9B, MZF1, NAA15, NASP, NAV1, NBR1, NCR3LG1, NELFCD, NEURL4, NEXMIF, NFAT5, NFE2L1, NKAPD1, NLGN1, NOA1,
NOL6, NONO, NOP56, NPRL3, NPTN, NR4A2, NRCAM, NRIP1, NRXN1, NSD3, OGA, OS9, OST4, OXR1, PCNP, PCNX1, PDE10A, PDIA4, PDPR, PDS5B, PDZD2, PELP1, PEX1, PEX13, PEX5L,
PHIP, PI4KA, PJA1, PLCL1, PLEKHA6, PLXNC1, PNISR, POLE4, POLR3E, PPIL4, PPM1F, PPP6R3, PRKCA, PRKCE, PRKRA, PRMT2IP, PRP4K, PRPF6, PRPF8, PRR12, PRR14L, PRXL2A, PSAT1, PSMA5, PSMB8,
PSMD2, PSMD5, PTBP2, PTPRK, PTPRZ1, PYGB, PYURF, QKI, R3HDM1, RAB5C, RAD23B, RAF1, RALGAPA1, RALGAPA2, RALGDS, RAPGEF2, RBBP9, RBM26, RBM27, RC3H1, RC3H2, RCOR3, RDH10, RETREG1, RIOK3,
RIPOR2, RND1, RNF103, RPH3A, RPIA, RPL26L1, RPL4, RPN1, RPRD1A, RPS19, RRP9, RRS1, RTF1, RTL5, RUSC1, RUSC2, S100A6, SCG3, SDC3, SEC16A, SEC23B, SENP3, SENP3-EIF4A1, SERP1, SERPINE1,
SETD2, SF3B2, SHISA9, SHOC2, SHROOM2, SIK3, SIMC1, SIN3B, SLC20A1, SLC2A13, SLC37A3, SLC38A10, SLC49A4, SLC5A3, SLCO3A1, SLFN11, SMAD2, SMARCA2, SMC1A, SMC2, SNAPIN, SNU13, SNX10, SOBP, SOCS7,
SPAG9, SPDL1, SPTAN1, SRC, SRCAP, SRRM2, SRSF10, SRSF2, SSX2IP, STARD13, STK32B, STMN4, STX12, SYNPO, SYP, SYT6, TACC2, TANK, TARDBP, TBL1XR1, TENM1, THAP4, THOC1, THUMPD1, TIAM1,
TIPARP, TMCC2, TMCO4, TMTC3, TNRC6B, TOP1, TOP2A, TOP2B, TPR, TPT1, TRAPPC4, TRIM44, TSHZ2, TSPAN7, TULP4, UBE2O, UBE3A, UBFD1, UBR3, UBR4, UEVLD, UNC13B, UQCC5, UQCRB, USE1,
USP19, USP31, USP35, VPS13B, VPS4B, VPS53, VWF, WNK1, XKR4, XRCC6, YIF1A, YWHAE, ZBED4, ZBED6, ZBTB11, ZBTB17, ZC3H11A, ZC3HAV1L, ZFY, ZIC5, ZNF234, ZNF25, ZNF331, ZNF441, ZNF516,
ZNF677, ZNF71
